regulation of monoatomic cation transmembrane transport (GO:1904062)
Mus musculus, miEAA, GO Annotations indirect mature

microRNAs (17):
- mmu-let-7b-5p
- mmu-miR-136-5p
- mmu-miR-149-5p
- mmu-miR-15a-5p
- mmu-miR-17-5p
- mmu-miR-19b-3p
- mmu-miR-204-5p
- mmu-miR-24-3p
- mmu-miR-26a-5p
- mmu-miR-297a-5p
- mmu-miR-301b-3p
- mmu-miR-324-3p
- mmu-miR-34b-5p
- mmu-miR-362-5p
- mmu-miR-541-5p
- mmu-miR-875-3p
- mmu-miR-9-5p
